glutaminase activity (GO:0004359)
Mus musculus, miEAA, GO Annotations indirect mature

microRNAs (18):
mmu-miR-339-5p mmu-miR-1195 mmu-miR-706 mmu-miR-369-3p mmu-miR-709 mmu-miR-181a-5p mmu-miR-344d-3p mmu-miR-344e-3p mmu-miR-3572-3p mmu-miR-5135 mmu-miR-374b-5p mmu-miR-3089-5p mmu-miR-298-5p mmu-miR-10a-5p mmu-miR-1199-5p mmu-miR-876-5p mmu-miR-10b-5p mmu-miR-410-3p
